GO term: T cell lineage commitment
Species: Homo sapiens
Database: Gene Ontology annotations
Description: The process in which a lymphoid progenitor cell becomes committed to becoming any type of T cell.
Identifier: GO:0002360
Synonyms: T lymphocyte lineage commitment; T-cell lineage commitment; T-lymphocyte lineage commitment
Parent terms: is a cell fate commitment; part of T cell differentiation
Child terms with annotated genes: alpha-beta T cell lineage commitment (18); gamma-delta T cell lineage commitment (1); CD4-positive or CD8-positive, alpha-beta T cell lineage commitment (18)
Aspect: biological process
Evidence codes: IEA electronic annotation

Genes annotated directly (1):
- FOXN1 (forkhead box N1): involved in, IEA

Further genes annotated to more specific terms (20):
- BATF (basic leucine zipper ATF-like transcription factor)
- CTSL (cathepsin L)
- FOXP3 (forkhead box P3)
- IL6 (interleukin 6)
- IL6R (interleukin 6 receptor)
- IL6ST (interleukin 6 cytokine family signal transducer)
- IRF4 (interferon regulatory factor 4)
- JAK1 (Janus kinase 1)
- LY9 (lymphocyte antigen 9)
- MTOR (mechanistic target of rapamycin kinase)
- RHOA (ras homolog family member A)
- SCART1 (scavenger receptor family member expressed on T cells 1)
- SHH (sonic hedgehog signaling molecule)
- SLAMF6 (SLAM family member 6)
- SOCS3 (suppressor of cytokine signaling 3)
- SPN (sialophorin)
- STAT3 (signal transducer and activator of transcription 3)
- TBX21 (T-box transcription factor 21)
- TOX (thymocyte selection associated high mobility group box)
- ZFPM1 (zinc finger protein, FOG family member 1)
